intracellular potassium ion homeostasis
Xenopus laevis, Gene Ontology annotations

A homeostatic process involved in the maintenance of a steady state level of potassium ions within a cell.

Identifier: GO:0030007
Synonyms: cellular potassium ion homeostasis
Parent terms: is a intracellular monoatomic cation homeostasis; is a potassium ion homeostasis
Aspect: biological process
Evidence codes: IDA direct assay

Genes annotated directly (2):
- atp1b1.S (ATPase Na+/K+ transporting subunit beta 1 S homeolog): acts upstream of or within, IDA PMID:19542013
- atp1a1.L (ATPase Na+/K+ transporting subunit alpha 1 L homeolog): acts upstream of or within, IDA PMID:19542013
